Disease: Idiopathic bronchiectasis
Species: Homo sapiens
Database: DisGeNET, curated associations
UMLS: C0339985
Class: Disease or Syndrome

Associated genes (4):
- CFTR (CF transmembrane conductance regulator): score 0.32; ORPHANET; 2 papers
- SCNN1A (sodium channel epithelial 1 subunit alpha): score 0.30; ORPHANET; 1 papers
- SCNN1B (sodium channel epithelial 1 subunit beta): score 0.30; ORPHANET; 2 papers
- SCNN1G (sodium channel epithelial 1 subunit gamma): score 0.30; ORPHANET; 2 papers
